GOBP_NEGATIVE_REGULATION_OF_CELLULAR_COMPONENT_ORGANIZATION
Homo sapiens, MSigDB 2026.2.Hs, GO biological process

negative regulation of cellular component organization

Exact source: GO:0051129

Members (755):
ABCA2, ABCA7, ABHD17A, ABHD8, ABI3, ACAA2, ACD, ACE, ACP4, ACVRL1, ADCK1, ADCY6, ADD1, ADD2, ADD3, ADIPOQ, ADTRP, AIDA, AKT1, AMIGO3, ANAPC15, ANGPTL3, ANGPTL4, ANKRD13A, ANKRD13B,
ANKRD13D, ANKRD27, ANXA2, APC, APC2, APOA1, APOA2, APOA4, APOC1, APOC2, APOC3, APOD, APOE, APOM, APP, APPL1, ARAP1, ARF6, ARFGEF1, ARHGAP24, ARHGAP28, ARHGAP4, ARHGAP44, ARHGAP6, ARHGEF15,
ARHGEF18, ARHGEF2, ARHGEF7, ARPIN, ASB2, ATM, ATRX, ATXN2, ATXN7, AURKB, AURKC, AVIL, B2M, BAG5, BAK1, BAZ1B, BCL11A, BCL2L1, BECN1, BIRC5, BMERB1, BMP4, BMP6, BMP7, BNIP3,
BOK, BRCA1, BUB1, BUB1B, BUB3, C11orf65, CAMSAP2, CAPG, CAPN2, CAPZA1, CAPZA2, CAPZA3, CAPZB, CARD8, CARM1, CARMIL1, CARMIL2, CAV1, CAV3, CBFA2T2, CBLN1, CCL21, CCNB1, CCNF, CCP110,
CD300A, CD300LF, CD38, CD47, CDC20, CDC42, CDCA8, CDH1, CDH5, CDK10, CDK5RAP2, CDKL3, CENATAC, CENPF, CEP128, CEP97, CERS2, CFL1, CFLAR, CGNL1, CH25H, CHADL, CHEK1, CIB1, CKAP2,
CLASP1, CLASP2, CLEC16A, CLIP3, CLSTN3, CLU, CORO1A, CORO1B, CORO1C, CORO6, CPTP, CRACD, CRBN, CRMP1, CRYAB, CSK, CSNK1A1, CST3, CTC1, CTNNA2, CTNNBIP1, CTPS1, CUL5, CYRIB, DAB2,
DACT1, DCC, DCP2, DDX3X, DENND5A, DGUOK, DIP2B, DKK1, DLC1, DLG4, DMRT1, DMTN, DNAI3, DNAJA4, DNAJB1, DNAJB2, DNAJB3P, DNAJB6, DNAJB8, DNM2, DNMT3L, DPP4, DPYSL3, DPYSL5, DR1,
DRAP1, DRAXIN, DTNBP1, DUSP1, DUSP22, DYNC1H1, DYNC1I1, DYNC1I2, DYNC1LI1, DYNLL1, DYNLL2, DYNLRB1, DYNLRB2, DYNLT1, DYNLT3, DYRK1A, DYSF, EFNA1, EFNB2, EFNB3, ELANE, EMILIN1, EML2, EP300, EPHA3,
EPHA4, EPHA7, EPRS1, EPS8, ERCC1, ERCC4, ERI1, ERI2, ERI3, ERVFRD-1, ERVH48-1, ERVW-1, ESPL1, EVI5L, EVL, EXOSC10, F11R, FAM107A, FAM120A, FAP, FBXL2, FBXO43, FBXO5, FCGR2B, FEZ1,
FEZ2, FGF13, FIGNL2, FKBP4, FLCN, FLII, FNIP1, FXN, FYN, FZD9, G3BP1, G3BP2, GAK, GAPDH, GAS2L1, GAS2L2, GDI1, GDI2, GDPD2, GEN1, GFI1, GHITM, GLCE, GMFB, GMFG,
GNL3L, GORASP1, GPX1, GRIN2B, GRIN3A, GRM5, GSK3B, GSN, HASPIN, HDAC2, HDAC6, HDGFL3, HES1, HGF, HIP1R, HMGB1, HNRNPA1, HNRNPC, HNRNPU, HORMAD1, HORMAD2, HRG, HSF1, HSPA1A, HSPA1B,
HSPA2, HSPA5, HSPA8, HSPG2, HUWE1, IAPP, IFI16, IFI6, IFNB1, IFT54, IGF1, IK, IKBKB, IL15RA, IL1B, INCENP, INPP5F, INPP5J, INPP5K, IQCJ-SCHIP1, IRAK3, IRGM, ISL1, ITGB1BP1, ITM2C,
JAM3, JMJD6, KANK1, KANK2, KANK3, KANK4, KAT2A, KAT2B, KATNB1, KATNIP, KDM1A, KIAA0319, KIF14, KIF24, KLHL22, KMT2A, KNL1, KNTC1, KREMEN1, L3MBTL3, LAMP2, LCMT1, LDLR, LGALS3, LILRB1,
LILRB2, LIMA1, LIMK2, LMOD1, LMOD2, LMOD3, LPAR1, LRP4, LRPAP1, LRRK2, LRSAM1, LUZP1, MAD1L1, MAD2L1, MAD2L1BP, MAD2L2, MAG, MAP1B, MAP2, MAP4, MAPRE1, MAPT, MARCHF7, MCF2, MCRS1,
MCTP1, MDGA2, MDM2, MEFV, MGARP, MID1IP1, MINAR1, MIR105-1, MIR138-1, MIR142, MIR145, MIR149, MIR17, MIR181B1, MIR185, MIR18A, MIR196A1, MIR199A1, MIR19A, MIR19B1, MIR205, MIR20A, MIR21, MIR210, MIR214,
MIR219A1, MIR24-1, MIR27B, MIR29B1, MIR29C, MIR30B, MIR31, MIR483, MIR515-1, MIR9-1, MIR92A1, MIR98, MISO1, MMP14, MPHOSPH9, MPV17L, MT3, MTFP1, MTM1, MTMR2, MTOR, MTPN, MUL1, MYADM, MYLIP,
MYOC, NAA10, NANOS2, NAT10, NAV3, NBDY, NBN, NDC80, NECAB2, NEGR1, NEU3, NEU4, NEUROD2, NGEF, NLGN1, NLRC3, NME6, NOC4L, NOL3, NOP53, NOTCH1, NPM1, NR1H2, NR1H3, NR1H4,
NR2F1, NRXN1, NUF2, NUPR1, OAZ3, ODF2L, OGT, OMA1, OPA1, OPRD1, PACSIN3, PADI4, PAFAH1B1, PAK2, PAQR3, PARK7, PARL, PARP1, PARP3, PCSK9, PEX5, PFDN1, PFDN2, PFDN4, PFDN5,
PFDN6, PFN1, PFN2, PGRMC1, PHF2, PHF23, PHF8, PHLDB2, PICALM, PICK1, PIF1, PIK3CA, PIK3R1, PINK1, PINX1, PIP4P2, PLEKHH2, PLK1, PLSCR1, PLXNB3, PML, PMP22, POT1, PPARG, PPFIA1,
PPIF, PRAG1, PRAP1, PRELID1, PRKCD, PRKCZ, PRKD1, PRKN, PRNP, PROM2, PRP4K, PRRT2, PRTN3, PSMD10, PTEN, PTGER4, PTPN1, PTPN13, PTPN9, PTPRG, PTPRO, PTPRS, PYDC2, PYDC5, RAB10,
RAB29, RAB3IP, RAB40A, RAB40B, RAB40C, RAB7A, RAC1, RACK1, RAD1, RAD21, RAD50, RAF1, RAP1GAP, RAPGEF2, RAPGEF3, RBM14, RCC2, RDX, RECK, RGMA, RHPN1, RHPN2, RHPN2P1, RIN3, RIOK3,
RIT2, RNF6, RNF7, ROBO2, ROCK1, ROCK2, RPL10, RPL10A, RPL11, RPL12, RPL13, RPL13A, RPL14, RPL15, RPL17, RPL18, RPL18A, RPL19, RPL21, RPL23, RPL23A, RPL24, RPL27, RPL27A, RPL28,
RPL29, RPL30, RPL31, RPL32, RPL34, RPL35, RPL35A, RPL36, RPL36A, RPL37, RPL37A, RPL38, RPL39, RPL3L, RPL4, RPL41, RPL5, RPL6, RPL7, RPL7A, RPL8, RPL9, RPLP0, RPLP1, RPLP2,
RTCA, RTEL1, RTN4, RTN4R, RTN4RL1, RTN4RL2, RUBCN, RUFY3, S1PR1, SACS, SAMD1, SAXO6, SCAF4, SCAF8, SCAMP5, SCFD1, SCIN, SDCBP, SEC22B, SEMA3A, SEMA3G, SEMA5A, SEMA6C, SEMA6D, SETMAR,
SH3GL3, SHANK1, SHANK3, SIRPA, SKA1, SKA3, SLC25A5, SLC35F6, SLIT1, SLIT2, SLN, SLX1A, SLX1B, SLX4, SMAD4, SMARCA5, SMCR8, SMG6, SNAPIN, SNCA, SNX3, SNX33, SORL1, SOST, SOX9,
SPC24, SPC25, SPDL1, SPEF1, SPOCK1, SPP1, SPRY2, SPRY3, SRC, SRGAP2C, SSH1, SSH2, SSH3, STAP1, STMN2, STMN3, STN1, STX1B, STXBP1, STYXL1, SVIL, SVIP, SWAP70, SYNCRIP, SYT11,
TACSTD2, TAOK1, TBC1D30, TBC1D7, TBCD, TCHP, TEN1, TENT4B, TERF1, TERF2, TERF2IP, TESK1, TEX14, TFIP11, TFRC, TGFB1, TGFBR3, THBS1, THOC2, THRA, THY1, TIMP3, TINF2, TJP1, TLR2,
TMC8, TMEFF2, TMEM14A, TMEM182, TMEM39A, TMEM67, TMOD1, TMOD2, TMOD3, TMOD4, TMSB4X, TNF, TNFRSF1A, TNFRSF1B, TNKS, TNKS2, TOM1L1, TOM1L2, TP53, TPR, TPX2, TRAK2, TREM2, TRIAP1, TRIM11,
TRIM31, TRIM32, TRIM37, TRIM46, TRIM54, TRIM65, TRIOBP, TRIP13, TRIR, TRPC5, TRPV4, TSKU, TTBK2, TTK, TUBB4A, TWF1, TWF2, UBA52, UBQLN2, UBQLN4, ULK1, ULK2, UNC119, USP10, USP44,
VAT1, VBP1, VEGFA, VIL1, VILL, VPS35, WAPL, WAS, WASF2, WASHC2C, WASL, WDR44, WDR54, WNT3A, WNT5A, XRCC1, XRCC3, XRCC5, XRN1, YAP1, YWHAH, ZDHHC12, ZNF207, ZNF296, ZNF365,
ZNF827, ZNFX1, ZW10, ZWILCH, ZWINT
